domainlike
Homo sapiens, Harmonizome dataset GeneRIF Biological Term Annotations

Set type: biological term
Association: gene-biological term associations from literature-supported statements describing functions of genes
Measurement: association by literature curation

Genes (8):
- APCS (amyloid P component, serum)
- ASF1A (anti-silencing function 1A histone chaperone)
- CAPN7 (calpain 7)
- CHAF1B (chromatin assembly factor 1 subunit B)
- HIRA (histone cell cycle regulator)
- IGF1 (insulin like growth factor 1)
- KDR (kinase insert domain receptor)
- NLRP3 (NLR family pyrin domain containing 3)
